HEATR1
Homo sapiens, miEAA, miRTarBase mature

microRNAs (5):
hsa-miR-106a-5p, hsa-miR-16-5p, hsa-miR-218-5p, hsa-miR-615-3p, hsa-miR-92a-3p
